# mitotic cell cycle, embryonic

Organism: Danio rerio
Source: ZFIN single-gene phenotypes, by affected structure or process
Aspect: biological process

The eukaryotic cell cycle in which a cell is duplicated without changing ploidy, occurring in the embryo.

Genes whose perturbation gives this phenotype (5):
- mybl2b (MYB proto-oncogene like 2b): (arrested) mybl2b<cz226/cz226> (WIK) ZDB-PUB-050913-4
- espl1 (extra spindle pole bodies like 1, separase): (increased duration) espl1<cz280/cz280> (WIK) ZDB-PUB-070122-27
- gon4lb (gon-4 like b): (disrupted) gon4lb<tu24/tu24> ZDB-PUB-100105-1
- plk1 (polo-like kinase 1 (Drosophila)): (disrupted) snu1Tg + MO2-plk1 ZDB-PUB-100621-32; (disrupted) WT + MO3-plk1 ZDB-PUB-100621-32; (disrupted) WT + MO2-plk1 ZDB-PUB-100621-32
- stat3 (signal transducer and activator of transcription 3 (acute-phase response factor)): (decreased occurrence) stat3<stl27/stl27> ZDB-PUB-170222-3; (decreased occurrence) stat3<stl27> ZDB-PUB-170222-3

Identifier: GO:0045448
Parent terms: is a mitotic cell cycle; part of embryo development
